# negative regulation of mitochondrial membrane potential (GO:0010917)

Organism: Mus musculus
Source: miEAA, GO Annotations indirect mature

microRNAs (29):
mmu-miR-1195, mmu-miR-1199-5p, mmu-miR-124-3p, mmu-miR-132-3p, mmu-miR-136-5p, mmu-miR-139-5p, mmu-miR-143-3p, mmu-miR-145a-5p, mmu-miR-155-5p, mmu-miR-1904, mmu-miR-210-5p, mmu-miR-221-3p, mmu-miR-23a-3p, mmu-miR-27a-3p, mmu-miR-3082-5p, mmu-miR-3089-5p, mmu-miR-3098-3p, mmu-miR-30e-5p, mmu-miR-324-3p, mmu-miR-3961, mmu-miR-467a-5p, mmu-miR-5135, mmu-miR-544-3p, mmu-miR-665-3p, mmu-miR-712-5p,
mmu-miR-741-3p, mmu-miR-758-3p, mmu-miR-7b-5p, mmu-miR-9-5p
